Organism: Homo sapiens
Source: MSigDB 2026.2.Hs, GO biological process

Members (25):
CDKL5 EAPP HEXIM1 HNRNPU LARP7 NELFA NELFB NELFCD NELFE PARP1 PPP1CA PPP1R10 RECQL5 RN7SK RNF168 RNF8 SIRT6 SUPT4H1 SUPT5H TCERG1 VHL WDR82 ZC3H4 ZC3H6 ZC3H8

Gene list: GOBP_NEGATIVE_REGULATION_OF_DNA_TEMPLATED_TRANSCRIPTION_ELONGATION
negative regulation of DNA-templated transcription, elongation
Exact source: GO:0032785
